# PD192256

Organism: Homo sapiens
Source: Probes & Drugs

Targets (4):
- SCN2A (sodium voltage-gated channel alpha subunit 2): biochemical pActivity 5.82
- SCN5A (sodium voltage-gated channel alpha subunit 5): biochemical pActivity 5.22; cellular pActivity 5.22
- SCN8A (sodium voltage-gated channel alpha subunit 8): biochemical pActivity 5.8
- SCN9A (sodium voltage-gated channel alpha subunit 9): biochemical pActivity 7.68; cellular pActivity 7.68
